# Hematuria MP:0005161

Organism: Mus musculus
Source: Enrichr library MGI Mammalian Phenotype Level 4 2024
Set type: genes associated with a phenotype
Resource: http://www.informatics.jax.org/

Genes (15):
- Col4a1 (collagen, type IV, alpha 1)
- Txnip (thioredoxin interacting protein)
- Myh9 (myosin, heavy polypeptide 9, non-muscle)
- B4galt1 (UDP-Gal:betaGlcNAc beta 1,4- galactosyltransferase, polypeptide 1)
- Fgl2 (fibrinogen-like protein 2)
- Man2a1 (mannosidase 2, alpha 1)
- Mgat2 (mannoside acetylglucosaminyltransferase 2)
- Col4a5 (collagen, type IV, alpha 5)
- Cfh (complement component factor h)
- Col4a4 (collagen, type IV, alpha 4)
- Lama5 (laminin, alpha 5)
- Scarf1 (scavenger receptor class F, member 1)
- Scgb1a1 (secretoglobin, family 1A, member 1)
- Clu (clusterin)
- Col4a3 (collagen, type IV, alpha 3)
